MP:0003787 abnormal imprinting
Mus musculus, Enrichr library MGI Mammalian Phenotype 2017

Set type: genes associated with a phenotype

Genes (14):
Rasgrf1, Smchd1, Xist, Gnasas1, Igf2, Tsix, Gnas, Zfp42, Zfp57, Kcnq1ot1, Peg3, Snrpn, Meg3, Ehmt2
